Organism: Homo sapiens
Source: miEAA, miRWalk GO mature

microRNAs (25):
hsa-let-7b-5p, hsa-let-7d-5p, hsa-miR-1-3p, hsa-miR-122-5p, hsa-miR-155-5p, hsa-miR-15b-5p, hsa-miR-16-5p, hsa-miR-192-5p, hsa-miR-193b-3p, hsa-miR-215-5p, hsa-miR-218-5p, hsa-miR-24-3p, hsa-miR-26b-5p, hsa-miR-30c-5p, hsa-miR-32-5p, hsa-miR-335-5p, hsa-miR-33a-5p, hsa-miR-361-5p, hsa-miR-374b-5p, hsa-miR-423-3p, hsa-miR-484, hsa-miR-615-3p, hsa-miR-877-5p, hsa-miR-9-5p, hsa-miR-96-5p

microRNA set: GO0005385 zinc ion transmembrane transporter activity
